Set: Serous (id:547)
Species: Homo sapiens
Database: Enrichr library HuBMAP ASCT plus B augmented w RNAseq Coexpression
Set type: marker genes of a cell type
Resource: https://hubmapconsortium.github.io/ccf-asct-reporter/

Genes (99):
- ADH1C (alcohol dehydrogenase 1C (class I), gamma polypeptide)
- AGR2 (anterior gradient 2, protein disulphide isomerase family member)
- AGR3 (anterior gradient 3, protein disulphide isomerase family member)
- B3GNT3 (UDP-GlcNAc:betaGal beta-1,3-N-acetylglucosaminyltransferase 3)
- BICDL2 (BICD family like cargo adaptor 2)
- BPIFA1 (BPI fold containing family A member 1)
- BPIFB1 (BPI fold containing family B member 1)
- C1orf116 (chromosome 1 open reading frame 116)
- C1orf210 (chromosome 1 open reading frame 210)
- C9orf152 (chromosome 9 open reading frame 152)
- CAPN13 (calpain 13)
- CAPN8 (calpain 8)
- CBLC (Cbl proto-oncogene C)
- CEACAM1 (CEA cell adhesion molecule 1)
- CEACAM5 (CEA cell adhesion molecule 5)
- CEACAM6 (CEA cell adhesion molecule 6)
- CEACAM7 (CEA cell adhesion molecule 7)
- CFB (complement factor B)
- CIMIP1 (ciliary microtubule inner protein 1)
- CLCA4 (chloride channel accessory 4)
- CLDN8 (claudin 8)
- CWH43 (cell wall biogenesis 43 C-terminal homolog)
- CXCL17 (C-X-C motif chemokine ligand 17)
- CYP2C18 (cytochrome P450 family 2 subfamily C member 18)
- CYP4F12 (cytochrome P450 family 4 subfamily F member 12)
- DEFB1 (defensin beta 1)
- DHRS9 (dehydrogenase/reductase 9)
- DUOX2 (dual oxidase 2)
- DUOXA2 (dual oxidase maturation factor 2)
- EHF (ETS homologous factor)
- ELF3 (E74 like ETS transcription factor 3)
- ERN2 (endoplasmic reticulum to nucleus signaling 2)
- FAM3D (FAM3 metabolism regulating signaling molecule D)
- FUT2 (fucosyltransferase 2 (H blood group))
- FUT3 (fucosyltransferase 3 (Lewis blood group))
- FUT6 (fucosyltransferase 6)
- FXYD3 (FXYD domain containing ion transport regulator 3)
- GCNT3 (glucosaminyl (N-acetyl) transferase 3, mucin type)
- GGT6 (gamma-glutamyltransferase 6)
- GPX2 (glutathione peroxidase 2)
- GSTA1 (glutathione S-transferase alpha 1)
- ILDR1 (immunoglobulin like domain containing receptor 1)
- ITGB6 (integrin subunit beta 6)
- KLK11 (kallikrein related peptidase 11)
- LCN2 (lipocalin 2)
- LIPH (lipase H)
- LRG1 (leucine rich alpha-2-glycoprotein 1)
- LRRC31 (leucine rich repeat containing 31)
- MPZL2 (myelin protein zero like 2)
- MS4A8 (membrane spanning 4-domains A8)
- MUC13 (mucin 13, cell surface associated)
- MUC2 (mucin 2, oligomeric mucus/gel-forming)
- MUC20 (mucin 20, cell surface associated)
- MUC4 (mucin 4, cell surface associated)
- PDZK1IP1 (PDZK1 interacting protein 1)
- PI3 (peptidase inhibitor 3)
- PIGR (polymeric immunoglobulin receptor)
- PLEKHS1 (pleckstrin homology domain containing S1)
- PRR15L (proline rich 15 like)
- PRRG4 (proline rich and Gla domain 4)
- PRSS8 (serine protease 8)
- RASSF6 (Ras association domain family member 6)
- RBM47 (RNA binding motif protein 47)
- S100A14 (S100 calcium binding protein A14)
- S100P (S100 calcium binding protein P)
- SAA1 (serum amyloid A1)
- SAA2 (serum amyloid A2)
- SAA2-SAA4 (SAA2-SAA4 readthrough)
- SACK1E (scaffolding CK1 anchoring protein E)
- SCGB2A1 (secretoglobin family 2A member 1)
- SCNN1A (sodium channel epithelial 1 subunit alpha)
- SCNN1B (sodium channel epithelial 1 subunit beta)
- SDR16C5 (short chain dehydrogenase/reductase family 16C member 5)
- SERPINB3 (serpin family B member 3)
- SLC13A2 (solute carrier family 13 member 2)
- SLC44A4 (solute carrier family 44 member 4)
- SLC5A1 (solute carrier family 5 member 1)
- SLC6A14 (solute carrier family 6 member 14)
- SLPI (secretory leukocyte peptidase inhibitor)
- SMIM22 (small integral membrane protein 22)
- ST14 (ST14 transmembrane serine protease matriptase)
- ST6GALNAC1 (ST6 N-acetylgalactosaminide alpha-2,6-sialyltransferase 1)
- STEAP4 (STEAP4 metalloreductase)
- TACSTD2 (tumor associated calcium signal transducer 2)
- TFF3 (trefoil factor 3)
- TMC4 (transmembrane channel like 4)
- TMC5 (transmembrane channel like 5)
- TMEM45B (transmembrane protein 45B)
- TMPRSS2 (transmembrane serine protease 2)
- TMPRSS4 (transmembrane serine protease 4)
- TNFSF10 (TNF superfamily member 10)
- TRIM29 (tripartite motif containing 29)
- TRIM31 (tripartite motif containing 31)
- TSPAN1 (tetraspanin 1)
- TSPAN8 (tetraspanin 8)
- TTC22 (tetratricopeptide repeat domain 22)
- UGT1A10 (UDP glucuronosyltransferase family 1 member A10)
- UGT1A6 (UDP glucuronosyltransferase family 1 member A6)
- WFDC2 (WAP four-disulfide core domain 2)
